Structure: female accessory gland
Species: Drosophila melanogaster
Database: Alliance of Genome Resources curated wild-type expression
Description: Small, bilaterally paired gland that lies caudal to the spermathecae and is connected to the uterus by a duct (McQueen et al., 2022). The gland wall consists of a single layer of secretory cells, each with a large vacuole and a minute acidophilic granule towards the gland lumen (McQueen et al., 2022). It arises from the segment 9 (male genital) primordium in the female genital disc (McQueen et al., 2022).
Identifier: FBbt:00004914
Synonyms: appendicular gland; colleterial gland; female AcGl; parovarium
Parent terms: is a female reproductive gland

Genes expressed here (15):
- bai (baiser): (adult stage, immunohistochemistry) PMID:22554671
- CG9308 (uncharacterized protein): (adult stage, immunohistochemistry) PMID:22554671
- coil (coilin): (adult stage, immunohistochemistry) PMID:19158395
- drd (drop dead): (adult stage, RNA in situ) PMID:12914675
- eca (eclair): (adult stage, immunohistochemistry) PMID:22554671
- Hr39 (Hormone receptor-like in 39): (adult stage, in situ reporter) PMID:18077584; (adult stage, RNA in situ) PMID:18077584
- loj (logjam): (adult stage, immunohistochemistry) PMID:22554671
- mfas (midline fasciclin): (adult stage, RNA in situ) PMID:15056610
- Octbeta2R (Octopamine beta2 receptor): (adult stage, RT-PCR) PMID:25353988
- Octbeta3R (Octopamine beta3 receptor): (adult stage, RT-PCR) PMID:25353988
- p24-1 (p24-related-1): (adult stage, immunohistochemistry) PMID:22554671
- p24-2 (p24-related-2): (adult stage, immunohistochemistry) PMID:22554671
- Send1 (Spermathecal endopeptidase 1): (adult stage, RNA in situ) PMID:15056610
- tim (timeless): (adult stage, in situ reporter) PMID:10842219
- Vha55 (Vacuolar H[+]-ATPase 55kD subunit): (adult stage, in situ reporter) PMID:8940044
